Gene list: Oral-facial-digital syndrome with short stature and brachymesophalangy ORPHA:508501
Species: Homo sapiens
Database: Enrichr library Orphanet Augmented 2021
Set type: genes associated with a disease
Resource: http://www.orphadata.org/

Genes (101):
BCAS2, TMED2, COPS4, PLRG1, CIMAP3, ATP6V1G1, ZCRB1, LRRCC1, IFT43, ARF4, TMED10, PCNP, IFT46, MAP9, TAX1BP1, NFU1, DDX50, STK39, UBE2Q2, MORN2, SPA17, IFT57, VTA1, SMARCE1, DYNC2LI1,
ESD, RPL7, CHMP5, HSBP1, NME5, SSB, MRPL47, IFT52, UFM1, SGCB, ERLEC1, CFAP36, SRP14, MORN5, COMMD6, BBS7, ARL6, ARL13B, RARS2, LZTFL1, PPIL4, ASNSD1, SUMO1, TBC1D19, IFT74,
ZC2HC1A, PJA1, SRP9, DCP1B, RPS3A, LRRIQ1, MEAF6, MLF1, DNAI7, NEK11, DHX40, YWHAQ, POLR2K, AIMP1, RTRAF, FAM3C, EID1, PRKRA, SLC30A9, FAM229B, TMCO1, ZBBX, ODAD4, CCDC74A, SRI,
CETN3, DSTN, ZC3H15, ARL1, CHMP2B, CFAP300, SAP18, CFAP144, C11orf58, MNS1, COPS8, RAB11A, ABRACL, CETN2, SKP1, SF3B6, DNAI3, TSPAN3, ARL3, SCOC, MDH1B, PBDC1, RSL24D1, ZNF287, CABCOCO1,
OSCP1
